Set: Lymphoma, T-Cell
Species: Homo sapiens
Database: Harmonizome dataset HuGE Navigator Gene-Phenotype Associations
Set type: phenotype
Association: gene-phenotype associations by automated GWAS curation
Measurement: genetic association by text-mining

Genes (56):
TNFSF13B, GPC1, IL1A, GSTT1, LTBR, IDH1, H2AX, MTHFR, DNMT3A, CTLA4, CCND3, CYP2D6, GSTM1, IDH2, DROSHA, IL1B, STAT5A, CYP1A1, DICER1, MIR499A, LTA, TNF, STAT6, TNFRSF17, BMF,
TP53, MTR, BRAF, IL12A, FPGS, IL1RN, JAK2, TCN1, TYMS, SHMT1, IL10, NOTCH1, MTHFS, NAT2, CYP2C9, CBS, FBXW7, STAT3, MTRR, PTGES, PTP4A1, ETV6, STAT1, NQO1, PTGS2,
ALDH1L1, SLC19A1, SOCS1, CYP2C19, IFNG, TET2
